Transcription factor: ZNF467 (zinc finger protein 467)
Species: Homo sapiens
Database: ChEA3 tissue library, heart
Content: genes co-expressed with the factor in samples of this tissue

Co-expressed genes (300):
FOXP4, ZFPM1, GATA4, RABL6, PTOV1, SOX12, EBF4, EVL, ADAM11, ZNF775, RADIL, COL18A1, ASPNAT, MARK4, SPSB4, LRCH4, ANO8, MLLT1, FANCE, INPPL1, SLC27A3, RAB11FIP3, TAB1, DEAF1, PRR5,
CHERP, TMEM94, PTH1R, ZNF777, CADM4, TCEA2, PDE6B, RHOT2, FGD1, REPIN1, PFKP, WDR6, CACNA1H, PAK4, TMC6, SREBF2, EMILIN2, ALDH4A1, SCRIB, CCDC102A, RASSF5, CRTC1, QARS, OGDHL, MATCAP1,
HCN4, RAI1, VPS37D, SMTNL2, KMT2B, NISCH, MIR1915HG, SLC25A6, CPSF1, CIC, EFNB3, ZFP36L1, LPCAT4, ZNF444, LDB1, SGSM3, SSBP4, LRFN1, MIB2, CPXM1, MED24, PLCD1, AKAP8L, ZNF512B, MAGEF1,
ERF, GPS1, RAVER1, HID1, IRF2BPL, RAPGEFL1, WNT11, ARHGAP39, AHDC1, FAM171A2, DOT1L, SCNN1D, SCMH1, KDM6B, REEP6, HEY2, SCAF1, MMP15, PCED1A, CHST10, CHCHD6, INPP5E, DKKL1, KAT2A, AGAP3,
ZC3H3, RARA, SLC25A5, UNC5CL, INO80B, ERBB2, POLL, PABPN1, LRRC45, BMP7, RFXANK, SOBP, MLST8, KCTD15, ENTREP1, BRAT1, BAP1, IFT140, ZNF446, NAT14, ZNF692, PTPRU, HAND2, CTB-60B18.23, RHPN1,
MVB12B, SNTA1, STARD3, CLCNKB, UBE2O, ZNF362, EPHB3, OPRL1, AAMP, TEAD3, ACVR1B, PRRT4, ADGRB2, SMARCD3, PRR12, KHK, RTKN, GPSM1, TBC1D10B, NFRKB, AP2A2, GATA5, GCHFR, DNAJC6, LINGO1,
KLHDC3, TMEM161A, TTYH3, CLASRP, VPS16, ZNF653, IFT27, ABCA7, NEURL2, SAMD10, PHRF1, PACS2, SPPL2B, PRMT1, PALM, HGFAC, CUL7, MAPK8IP3, TMEM132A, ZNF74, VARS2, PRDM16, FBXO46, MARK2, INTS1,
SMPD3, SIN3B, HDAC5, SEPTIN9, NFYC, PHF21A, PPP6R1, FARSA, IRX4, CCDC8, CLCNKA, PCIF1, COL11A2, TBC1D13, PRCC, ZNF517, ARHGAP45, POLDIP3, PRKAR1B, OTUB1, GGT1, CCAR2, PLD3, GPX4, USP11,
MTHFSD, FOXO6, BCAR1, PEMT, NELFA, CACNA1G, PPFIA4, TNK2, SH3GLB2, GABBR1, HDAC6, SF3A2, PBX2, GREP1, RFX1, ADAMTS13, SMARCB1, APBB1, NELFCD, SHC2, RNF44, TRMT2A, RAB40C, FNTB, BICRA,
GIT1, DHDH, AL034550.1, CYFIP2, KLHDC8B, NELFB, TPRN, MDK, NT5C3B, RUSF1, XAB2, MAN1C1, CTBP1, UBTF, JUP, ATP1B2, CBX8, DHRS13, ZNF696, GALM, PNMA8A, ATP1A1, MDFI, HEPH, AKAP17A,
NECAB3, FAAP100, PRRC2A, NTF4, AJM1, TOP3B, TRIM50, ZSWIM5, MGAT3, RALYL, KATNB1, RBM42, NYNRIN, PIGQ, NTHL1, PSD, RNF31, PALD1, LRRC75B, FXYD6, BRF1, RAB3IL1, MTSS2, PTPN23, PPP2R1A,
ANKZF1, PGLS, SHD, TMEM25, NME4, KIF26B, RGS12, SMARCA4, CXXC1, SAMD1, ZBTB12, RTN4RL1, SYNGAP1, CORO7, LLGL2, STRN4, DAB2IP, MYO18A, COPE, BCAM, MVB12A, TRH, CNTROB, PRXL2B, PNMA3
